Relations of Homo sapiens MIS18BP1 in curated interaction databases, through Pathway Commons

MIS18BP1 interacts with BRD1 (BioGRID) [PMID 27270040]; BRD4 (BioGRID) [PMID 32416067]; CACNG5 (IntAct/BioGRID) [PMID 28514442, 33961781]; CAV3 (IntAct/BioGRID) [PMID 28514442, 33961781]; CBX3 (BioGRID) [PMID 34079125]; CDK1 (BioGRID) [PMID 28059702]; CENPA (BioGRID) [PMID 34079125]; CUL3 (BioGRID) [PMID 35563538]; DCPS (BioGRID) [PMID 29478914]; DLK1 (BioGRID) [PMID 26186194, 33961781]; DVL2 (BioGRID) [PMID 34299191]; EIF2B5 (BioGRID) [PMID 33961781]; ELAVL1 (BioGRID) [PMID 19322201]; FBXO7 (BioGRID) [PMID 27503909]; FTL (BioGRID) [PMID 33961781]; GOPC (IntAct/BioGRID) [PMID 28514442, 33961781]; H2BC10 (IntAct/BioGRID) [PMID 25281560, 34079125]; H2BC4 (IntAct/BioGRID) [PMID 25281560, 34079125]; H2BC6 (IntAct/BioGRID) [PMID 25281560, 34079125]; H2BC7 (IntAct/BioGRID) [PMID 25281560, 34079125]; H2BC8 (IntAct/BioGRID) [PMID 25281560, 34079125]; H3C1 (BioGRID) [PMID 36089195]; H3C10 (BioGRID) [PMID 36089195]; H3C11 (BioGRID) [PMID 36089195]; H3C12 (BioGRID) [PMID 36089195].
MIS18BP1 interacts with H3C2 (BioGRID) [PMID 36089195]; H3C3 (BioGRID) [PMID 36089195]; H3C4 (BioGRID) [PMID 36089195]; H3C6 (BioGRID) [PMID 36089195]; H3C7 (BioGRID) [PMID 36089195]; H3C8 (BioGRID) [PMID 36089195]; HEY1 (BioGRID) [PMID 27129302]; HJURP (BioGRID) [PMID 27270040]; HNF4A (BIND) [PMID 14988562]; IKZF5 (IntAct/BioGRID) [PMID 28514442, 33961781]; ING4 (BioGRID) [PMID 27270040]; ING5 (BioGRID) [PMID 27270040]; KAT7 (BioGRID) [PMID 27270040]; KCNE3 (BioGRID) [PMID 33961781]; KIF14 (BioGRID) [PMID 31586073]; KIF20A (BioGRID) [PMID 31586073]; LZTS2 (IntAct/BioGRID) [PMID 28514442, 29395067, 33961781]; MIB1 (BioGRID) [PMID 31462741]; MIS18A (IntAct/BioGRID) [PMID 17199038, 26942680, 27270040, 28059702, 28377371, 28514442 and 1 more]; MYC (BioGRID) [PMID 29467282, 30415952]; NCAPH2 (IntAct/BioGRID) [PMID 28514442, 33961781]; NINL (IntAct/BioGRID) [PMID 26638075, 28718761]; NLE1 (BioGRID) [PMID 37689310]; NUP43 (BioGRID) [PMID 37689310]; OIP5 (IntAct/BioGRID) [PMID 17199038, 26186194, 26942680, 27270040, 28059702, 28377371 and 2 more].
MIS18BP1 interacts with PCBD1 (IntAct/BioGRID) [PMID 20211142]; PCM1 (IntAct/BioGRID) [PMID 26638075, 34079125]; PIPSL (BioGRID) [PMID 33961781]; PLEKHA4 (BioGRID) [PMID 31091453]; PRPS2 (BioGRID) [PMID 33961781]; RBM7 (IntAct/BioGRID) [PMID 26496610]; RET (BioGRID) [PMID 26638075, 34079125]; RMDN3 (BioGRID) [PMID 32877691]; RNF4 (BioGRID) [PMID 28951443, 29180619]; RNF43 (BioGRID) [PMID 34702444]; SLX4 (BioGRID) [PMID 37071664]; SNRNP40 (BioGRID) [PMID 37689310]; SP1 (HPRD) [PMID 10976766]; TMEM169 (BioGRID) [PMID 33961781]; TMEM74 (BioGRID) [PMID 33961781]; TNFRSF1B (BioGRID) [PMID 33961781]; TRIM52 (BioGRID) [PMID 33961781].
MIS18BP1 is in a complex with MIS18A (IntAct/CORUM) [PMID 14681455, 17199038, 25202874]; OIP5 (IntAct/CORUM) [PMID 14681455, 17199038, 25202874].